Organism: Homo sapiens
Source: miEAA, miRBase Seed family mature

microRNAs (1):
hsa-miR-6128

microRNA set: CUGGAAU
